Transcription factor: ZNF425 (zinc finger protein 425)
Species: Homo sapiens
Database: ChEA3 tissue library, prostate
Content: genes co-expressed with the factor in samples of this tissue

Co-expressed genes (300):
ARIH2OS TMEM169 LIAS CCDC121 ERFE UOX AC013264.1 CIDECP1 ITPRIPL1 MAGEB10 BTNL8 SCTR METTL18 AC016142.1 AC104981.1 AL133335.1 CFAP184 ZNF786 OBSCN-AS1 KBTBD12 CELA3B TSPAN16 TMEM81 CALR4P AKNAD1
MISO1 CASQ2 AC138035.3 RP5-882O7.4 GPA33 DOK1 SLC25A20 WASH4P RP11-430L17.1 GLRA1 IL12B BST1 ASPRV1 ZNF859P GEMIN8P4 CFAP65 RP11-29O13.1 RPL23AP85 HMGB3P10 ZKSCAN4 LDHC TMEM278 WFDC12 GLB1L RP11-157D18.2
PJVK TMEM17 GRM2 NLRC4 PSORS1C1 FAM178B SCN11A RPL15P3 ZNF669 CTC-543D15.1 RP11-694I15.7 LYG1 RP11-386I14.2 RP11-312B8.2 RP5-1115A15.2 FBXO4 NGF RP4-533D7.3 AL357140.1 RPL37A AC093826.1 CDK15 EMC3 DDX59 BNIP1
STARD6 C1orf167 LIPT1 TAS1R1 MAP1LC3BP1 DNASE2B RER1 M1AP KLHDC8A CCNB1IP1P1 C1orf210 CEP19 ZMYND10 SNHG33 UCN PGBD4P8 LRRC37A5P MIIP C8orf74 OR8S1 BRI3P1 FAAH RPL6P2 TMEM125 GJC2
FCF1P2 RP11-376N17.4 RP11-177B4.1 RPF1 VAX2 RP11-1021N1.1 RP11-26H16.1 ESPNP GAPDHP27 DRC1 TMEM52 ABHD14A ADGRF3 PLA2G12AP1 RP1-224A6.8 FTOP1 SHISA4 CCR3 HLX RP11-431K24.2 CLEC17A CHIAP3 RPSAP18 MAP10 GAPDHP74
LEKR1 ZFAND2B RP11-342M1.7 SPCS2P4 FASLG ADPRS PERM1 PGBP RASSF1 MRPL33 OR2W3 GOLT1A AC008074.5 MKRN2OS PRSS40A STBD1 DYNLT5 AC093162.5 SLAMF1 KLHDC9 RP11-177C12.1 GRK7 RP11-111H13.1 RFX8 ANAPC10P1
SPRTN RP11-33O4.2 CYB561D2 YTHDF2 CXCR2P1 OSCP1 ESPNL CYP2J2 CCR1 TTC9B ROPN1L MTND2P29 POMC MED18 RP13-279N23.2 TRIM63 RGS18 FSHR SDE2 CATSPER4 AURKAIP1 PARK7 MON1A HSPE1P27 MAIP1
RP4-603I14.3 RP4-758J24.4 NDUFAF4 RP11-414C16.1 RP13-15M17.1 ARL5AP3 OVGP1 SNORC NT5C1A HMGN2P15 ZNF354A ZBTB49 AL513523.1 AL513523.2 CENPS RP1-130L23.1 ACVR1C ZCWPW2 AC073476.1 RP11-310N16.1 GJA4 SPINK8 ZNF684 GTF2IRD2P1 IRX2-DT
PARS2 OXER1 CELA3A MRPS21 HES4 RP11-76N22.1 MFSD2B FAHD2CP RP3-423B22.5 RP11-496D1.2 POU3F1 IL10 ARV1 AMPD1 C1orf216 PTRHD1 COA5 GPATCH3 LRRC37A12P SLC25A38 SLIRP-OT1 ENAM CD247 NENFP1 TMEM37
H3P16 CLEC4F PRADC1 RXRG RP11-475E11.9 C10orf67 ZNF18 MARCHF3 TMEM240 SCNN1D TXK DPM3 TIGD6 HSPB9 OR7E91P DNAJC19P7 PTPRVP RP5-1065J22.4 ATP5IF1 LRRC39 SYPL2 RDH14 AGBL4 SPATA31H1 RP13-512J5.1
LRRC38 FNDC5 IL18RAP RPS26P47 FAM43B ZNF2 SCB-64M4.1 RP11-422P24.9 SPATA45 GIPC2 RP11-330C7.3 ZNF670 CCDC163 TPI1P1 PSAT1P3 CCDC172 TMEM82 HTR6 SDF4 XXCOS-LUCA11.5 CCR2 CXCR1 CTH INTS11 DEPDC4
ADCY10 RABIF TIGD4 PPIE PPOX AC006011.4 CCDC158 RP5-994D16.11 C2orf76 SLC22A16 CD28 GPBAR1 KTI12 SLC25A6P3 RP4-654C18.1 HSPE1P10 SAMD13 NRADDP ZKSCAN5 RP11-429P3.2 UQCC5 CYP4A11 RPIA AC009060.2 ZNF695
